Set: MP:0006035 abnormal mitochondrion morphology
Species: Mus musculus
Database: Enrichr library MGI Mammalian Phenotype 2017
Set type: genes associated with a phenotype

Genes (53):
- Aars1 (alanyl-tRNA synthetase 1)
- Abcg2 (ATP binding cassette subfamily G member 2 (Junior blood group))
- Acad8 (acyl-Coenzyme A dehydrogenase family, member 8)
- Adgrg6 (adhesion G protein-coupled receptor G6)
- Afg3l2 (AFG3-like AAA ATPase 2)
- Cacna1s (calcium channel, voltage-dependent, L type, alpha 1S subunit)
- Cert1 (ceramide transporter 1)
- Cisd2 (CDGSH iron sulfur domain 2)
- Col8a2 (collagen, type VIII, alpha 2)
- Coq7 (demethyl-Q 7)
- Cst6 (cystatin E/M)
- Cxadr (coxsackie virus and adenovirus receptor)
- Cyp11a1 (cytochrome P450, family 11, subfamily a, polypeptide 1)
- Des (desmin)
- Dap3 (death associated protein 3)
- Dnm1l (dynamin 1-like)
- Dst (dystonin)
- Grid2 (glutamate receptor, ionotropic, delta 2)
- Hgsnat (heparan-alpha-glucosaminide N-acetyltransferase)
- Hspd1 (heat shock protein 1 (chaperonin))
- INS
- Kif5b (kinesin family member 5B)
- Lrrk2 (leucine-rich repeat kinase 2)
- Mcu (mitochondrial calcium uniporter)
- Med30 (mediator complex subunit 30)
- Mfn1 (mitofusin 1)
- Mfn2 (mitofusin 2)
- Mrtfa (myocardin related transcription factor A)
- mt-Nd6 (NADH dehydrogenase 6, mitochondrial)
- Ndufs6 (NADH:ubiquinone oxidoreductase core subunit S6)
- Nrf1 (nuclear respiratory factor 1)
- Noa1 (nitric oxide associated 1)
- Oma1 (OMA1 zinc metallopeptidase)
- Opa1 (OPA1, mitochondrial dynamin like GTPase)
- Opa3 (optic atrophy 3)
- Pex13 (peroxisomal biogenesis factor 13)
- Pink1 (PTEN induced putative kinase 1)
- Pisd (phosphatidylserine decarboxylase)
- Pla2g6 (phospholipase A2, group VI)
- Polg2 (polymerase (DNA directed), gamma 2, accessory subunit)
- Ppargc1b (peroxisome proliferative activated receptor, gamma, coactivator 1 beta)
- Prkn (parkin RBR E3 ubiquitin protein ligase)
- Ptcd2 (pentatricopeptide repeat domain 2)
- Pvalb (parvalbumin)
- Rnaseh1 (ribonuclease H1)
- Snph (syntaphilin)
- Sod1 (superoxide dismutase 1, soluble)
- Sucla2 (succinate-Coenzyme A ligase, ADP-forming, beta subunit)
- Them5 (thioesterase superfamily member 5)
- THUMPD3-AS1
- Tlr2 (toll-like receptor 2)
- Trp53inp1 (transformation related protein 53 inducible nuclear protein 1)
- Ulk1 (unc-51 like kinase 1)
